Gene set: Brucellosis
Species: Homo sapiens
Database: Enrichr library DisGeNET
Set type: genes associated with a disease
Resource: https://www.disgenet.org

Genes (36):
BLZF1, BP26, CCR5, GLA, GORASP1, HLA-B, IFNA1, IFNA13, IFNG, IGKV1-5, IL10, IL17A, IL18, IL1A, IL1B, IL1RN, IL4, IL6, MEFV, NLRP3, NPC1, P3H3, PDE4A, RELA, REV1,
RPL12, RPL7, RSL1D1, SELE, SELL, SYT1, TGFB1, TLR4, TNF, TNFRSF1A, WNK1
